Organism: Gallus gallus
Source: Gene Ontology annotations
Aspect: molecular function
Evidence codes: IBA biological aspect of ancestor; IEA electronic annotation

Genes annotated directly (1):
- SLCO2B1 (solute carrier organic anion transporter family member 2B1): enables, IBA; IEA

Genes annotated directly: enables, IEA (5):
- SLC4A10 (solute carrier family 4 member 10)
- SLC4A5 (solute carrier family 4 member 5)
- SLC4A7 (solute carrier family 4 member 7)
- SLC4A8 (solute carrier family 4 member 8)
- SLC4A9 (solute carrier family 4 member 9)

Genes annotated directly: enables, IBA (8):
- SLCO1A2 (solute carrier organic anion transporter family member 1A2)
- SLCO1B1 (solute carrier organic anion transporter family member 1B1)
- SLCO1B3 (solute carrier organic anion transporter family member 1B3)
- SLCO1C1 (solute carrier organic anion transporter family member 1C1)
- SLCO2A1 (solute carrier organic anion transporter family member 2A1)
- SLCO3A1 (solute carrier organic anion transporter family member 3A1)
- SLCO4C1 (solute carrier organic anion transporter family member 4C1)
- SLCO5A1 (solute carrier organic anion transporter family member 5A1)

Further genes annotated to more specific terms (180):
A0A8V0X2M8, A0A8V0X7R9, A0A8V0XUZ9, A0A8V0YYX9, A0A8V0Z2H4, A0A8V0ZSH6, ANKH, CDH17, CHP1, CLCN3, CLCN4, CLCN7, COX16, CTNS, GHITM, LETM1, LOC100859230, LOC100859549, LOC100859837, LOC112530906, LOC112533511, LOC422276, LOC428094, LOC428322, MCU,
MFSD1, MFSD12, MFSD2A, MFSD2B, SLC10A1, SLC10A2, SLC10A4, SLC11A1, SLC11A2, SLC12A1, SLC12A2, SLC12A3, SLC12A4, SLC12A5, SLC12A7, SLC12A8, SLC12A9, SLC13A1, SLC13A2, SLC13A3, SLC13A4, SLC13A5, SLC15A2, SLC15A4, SLC16A12,
SLC16A3, SLC16A7, SLC17A8, SLC17A9, SLC18A2, SLC18A3, SLC18B1, SLC19A1, SLC1A1, SLC1A2, SLC1A3, SLC1A4, SLC1A6, SLC1A7, SLC20A1, SLC20A2, SLC23A1, SLC24A1, SLC24A2, SLC24A3, SLC24A4, SLC24A5, SLC25A1, SLC25A12, SLC25A14,
SLC25A22, SLC25A25, SLC25A26, SLC25A3, SLC25A30, SLC25A4, SLC25A42, SLC25A5, SLC25A6, SLC26A1, SLC26A11, SLC26A2, SLC26A3, SLC26A4, SLC26A5, SLC26A6, SLC26A7, SLC26A8, SLC26A9, SLC28A2, SLC28A3, SLC29A1, SLC2A13, SLC30A1, SLC30A10,
SLC30A2, SLC30A5, SLC30A8, SLC32A1, SLC34A1, SLC34A2, SLC35B1, SLC35C1, SLC35C2, SLC35D1, SLC35D3, SLC35E1, SLC35E2B, SLC35E3, SLC35E4, SLC37A1, SLC37A4, SLC38A2, SLC38A4, SLC39A10, SLC39A12, SLC39A5, SLC39A6, SLC39A8, SLC41A1,
SLC41A3, SLC45A1, SLC45A2, SLC45A3, SLC45A4, SLC46A1, SLC47A1, SLC47A2, SLC4A1, SLC4A11, SLC4A2, SLC4A3, SLC4A4, SLC5A1, SLC5A10, SLC5A12, SLC5A3, SLC5A5, SLC5A6, SLC5A7, SLC5A8, SLC5A9, SLC6A1, SLC6A11, SLC6A12,
SLC6A13, SLC6A14, SLC6A15, SLC6A18, SLC6A2, SLC6A20, SLC6A4, SLC6A6, SLC6A8, SLC6A9, SLC7A11, SLC7A5, SLC7A6, SLC7A9, SLC8A1, SLC8A2, SLC8B1, SLC9A1, SLC9A2, SLC9A3, SLC9A4, SLC9A5, SLC9A6, SLC9A7, SLC9A8,
SLC9A9, SLC9B2, SLCO4A1, TMCO3, XPR1

GO term: secondary active transmembrane transporter activity
Enables the transfer of a solute from one side of a membrane to the other, up its concentration gradient. The transporter binds the solute and undergoes a series of conformational changes. Transport works equally well in either direction and is driven by a chemiosmotic source of energy, not direct ATP coupling. Secondary active transporters include symporters and antiporters.
Identifier: GO:0015291
Synonyms: coupled carrier; electrochemical potential-driven transporter activity; porter activity; porters; secondary carrier-type facilitators
Parent terms: is a active transmembrane transporter activity
Child terms with annotated genes: phosphate transmembrane transporter activity (11); tricarboxylate secondary active transmembrane transporter activity (1); proton-dependent oligopeptide secondary active transmembrane transporter activity (1); secondary active sulfate transmembrane transporter activity (5); uniporter activity (5); symporter activity (91); antiporter activity (93); thyroid hormone transmembrane transporter activity (3); secondary active monocarboxylate transmembrane transporter activity (12)
